Gene set: unique significant gene expressed in asymptomatic HCC case
Species: Homo sapiens
Database: Enrichr library Enrichr Users Contributed Lists 2020
Set type: gene lists contributed by users
Resource: https://maayanlab.cloud/Enrichr

Genes (400):
A1BG, ABCA8, ACSM5, ADAM6, ADAMTSL2, ADH1A, ADH1B, ADH1C, ADH4, ADRA2B, AFM, AGTR1, AGXT2, AKR7A2, AKR7A3, AKR7L, ALB, ALDOB, AMZ1, ANK3, ANKRD35, ANO1, ANXA3, APCS, APLP1,
APOBEC3B, APOBEC3D, APOBEC3F, APOBEC3G, APOBEC3H, AQP7, AQP7B, AQP7P3, ARHGAP10, ARHGAP20, ARHGEF4, ARRDC4, ASPG, ATF5, ATP1A2, B3GAT1, BACH2, BCAN, BGN, BLK, BMP5, BMPR1B, C1QL1, C1QTNF1, C2CD4B,
C7, C8A, CADM3, CAMK2B, CAND2, CASR, CBX2, CCL18, CCL2, CCL3, CCL3L1, CCL3L3, CD5L, CD79A, CDH19, CDHR2, CDKN2A, CEACAM1, CEACAM5, CEACAM6, CEACAM7, CELSR3, CENPI, CFHR3, CFHR4,
CHL1, CHRNA4, CILP, CIMAP1C, CLDN10, CLDN2, CLIC6, CLSPN, CNKSR1, CNTFR, COLEC11, COLEC12, COX7B2, CPLX2, CPNE6, CPZ, CRP, CSMD1, CSMD2, CTSE, CXCL1, CXCL2, CXCL3, CXCL5, CXCL6,
CYP2C18, CYP2C19, CYP2C9, CYP2E1, CYP3A43, CYP3A5, CYP4A11, CYP4A22, CYS1, DBNDD1, DCAF4, DCAF4L1, DCAF4L2, DCN, DIAPH3, DIO3, DIO3OS, DNAH6, DNAJC12, DNAJC6, DOK6, DPPA4, DPT, DTNA, DTX1,
E2F7, EBF4, EFNA5, EGR3, ELFN2, ESRP1, ESRRG, ETS2, EXPH5, F9, FAM151A, FAM180A, FCAMR, FETUB, FGL1, FIBCD1, FLRT2, FNDC4, FOSL1, FOXF1, FREM1, FXYD1, G0S2, GADD45B, GADD45G,
GBP4, GBP7, GCGR, GCKR, GGT5, GGT6, GIPC2, GJB3, GLDN, GLS2, GLYAT, GNMT, GPR158, GPRC5A, GPRIN2, GSPT2, HABP2, HBA1, HBA2, HCN2, HDC, HGFAC, HOXA13, HP, HPR,
HSD17B13, IGF2, IGLON5, IGSF3, IL1RAP, IL1RN, IL33R, IL36R, INHBC, INMT, IP6K3, ISM1, KCNJ10, KCNK9, KLK10, KMO, KNTC1, KRT19, KRT86, LAMA1, LECT2, LGI1, LILRA1, LILRA2, LILRA3,
LILRA4, LILRA6, LILRB1, LILRB2, LILRB5, LIN28B, LPAR1, LRG1, LRP1B, LRRTM4, LY6E, LYPD1, LYPD6B, MAD2L1, MAGEA1, MAGEA10, MAGEA11, MAGEA12, MAGEA2, MAGEA2B, MAGEA3, MAGEA4, MAGEA6, MAGEA8, MAGEA9,
MAGEA9B, MAGEB1, MAGEB2, MAGEB4, MAGEC2, MCC, MEGF10, MFAP4, MKRN3, MPPED1, MRAP2, MT1X, MT2A, MUC13, MUC6, MYH4, MYO18B, MYO1A, MYOM2, NCAM1, NEB, NEGR1, NEIL3, NGFR, NNMT,
NR4A1, NR4A2, NR4A3, NRG2, NRG4, NTRK2, ORM1, ORM2, OTX1, OXT, PAIP2B, PCDHAC1, PCK1, PDE7B, PDGFRA, PDZRN4, PGC, PGLYRP2, PHGDH, PHLDA1, PHYHD1, PI16, PIK3C2G, PLA2G2A, PLEK2,
PLEKHB1, PLK4, PLP1, PLXNC1, POLQ, PPBP, PPP1R1A, PRELP, PROM1, PRR18, PSG1, PSG3, PSG4, PSG6, PSG7, PSG8, PSG9, PSRC1, PTGIS, PZP, RAB3B, RASGEF1B, RBM24, RDH16, RIC3,
RND2, S100A8, SAA1, SAA2, SAA4, SACK1E, SAMD11, SAMD12, SAMD5, SCARA5, SCGB3A1, SDS, SELE, SEMA3E, SERPINA3, SERPINA7, SERPINB8, SERPINE1, SEZ6L2, SFRP4, SFRP5, SFTPD, SGK1, SIX1, SLC13A2,
SLC16A10, SLC17A2, SLC22A10, SLC22A25, SLC22A9, SLC27A5, SLC34A2, SLC3A1, SLC6A19, SLC7A2, SLC7A4, SLCO1B1, SLCO1B3, SLCO1B7, SMPX, SOCS3, SORT1, SOX6, SPARCL1, SPP2, SPTBN2, SSX1, SSX2, SSX2B, SSX3,
SSX4, SSX4B, SSX5, SSX6P, SSX7, SSX8P, SSX9P, SVEP1, SYN1, TACSTD2, TCP10L, TDO2, TERT, TFF2, TGFA, TGM3, THBS1, TMEM45A, TMPRSS3, TNFRSF11B, TNR, TNXA, TNXB, TP73, TPTE,
TPTE2, TRHDE, TRIB1, TRIM45, TRPV4, TRPV6, TSLP, TSPAN11, TYMS, UROC1, USH2A, USP43, VIPR2, VNN1, VTCN1, WDR72, WFDC1, WFDC2, WNT5B, ZDBF2, ZFP36, ZG16, ZIC2, ZIC5, ZNF334
